# ChaTnew1 neuron

Organism: Drosophila melanogaster
Source: Alliance of Genome Resources curated wild-type expression

T neuron whose cell body sits in the cortex adjacent to the gap between the medulla and lobula plate. Its cell body fibers project through this gap before branching in the second optic chiasm. One branch projects into medulla layer M10, the other branch forms a terminal arborization in lobula layers 1 and 2 and lobula plate layer 1. It is a cholinergic neuron (Varija Raghu et al., 2011).

Genes expressed here (1):
- ChAT (Choline acetyltransferase): (adult stage, in situ reporter) PMID:21120933

Identifier: FBbt:00110080
Synonyms: ChaTnew1; T neuron ChaTnew1
Parent terms: is a T neuron; is a adult cholinergic neuron
